Compound: PD227773
Species: Homo sapiens
Database: Probes & Drugs

Targets (8):
- SMN1 (survival of motor neuron 1, telomeric): biochemical pActivity 4.7
- RAB9A (RAB9A, member RAS oncogene family): biochemical pActivity 5.8
- TSHR (thyroid stimulating hormone receptor): biochemical pActivity 4.4
- GPR55 (G protein-coupled receptor 55): biochemical pActivity 5.48
- HPGD (15-hydroxyprostaglandin dehydrogenase): biochemical pActivity 5.1
- RORC (RAR related orphan receptor C): biochemical pActivity 5.5
- PTPN11 (protein tyrosine phosphatase non-receptor type 11): biochemical pActivity 6.5
- NPC1 (NPC intracellular cholesterol transporter 1): biochemical pActivity 5.6
